# early endosome to recycling endosome transport (GO:0061502)

Organism: Drosophila melanogaster
Source: FlyEnrichr library GO Biological Process GeneRIF
Set type: genes linked to the term through PubMed papers that mention both

Genes (18):
POSH, shi, Rab9, Rab11, Rab4, mys, Cip4, wash, Lrrk, serp, trpl, hook, Osi21, Rab8, numb, spdo, Tak1, Nost
